Transcription factor: SNAPC4 (small nuclear RNA activating complex polypeptide 4)
Species: Homo sapiens
Database: ChEA3 tissue library, brain
Content: genes co-expressed with the factor in samples of this tissue

Co-expressed genes (300):
SRRM2, RP11-1212A22.1, LENG8, INTS1, SNRNP70, SCOCP1, NCOR2, PKD1P1, RP11-958N24.1, PRR12, KRTAP5-1, GOLGA8A, SLC34A3, WASH5P, PRRC2A, PLEC, CHD5, TMEM259, PLEKHG5, ZSWIM8, SPTBN4, MIB2, YJEFN3, ACAP3, PPP1R26P2,
KCNT1, PRKCSH, CACNA1B, ANKRD24, DNAH1, RAB11FIP3, GOLGA8B, MAST1, PKD1P5, SYNGAP1, TSPYL2, RHOT2, JAKMIP3, SPEG, NPIPA1, ZDHHC11B, MICAL3, ANKRD30BL, LMTK3, CLUH, PLXNB2, MROH1, B4GALNT4, HSF4, ANAPC2,
ATXN2L, EVL, CIC, KMT2D, IDUA, NUMA1, ACADVL, GRIN1, CACNA1C, NLGN2, PKD1, PNPLA7, DMPK, GRIPAP1, MGRN1, SBF1, MUC6, CCDC78, SIN3B, POLR2A, PLCH2, FASN, ATN1, LLGL1, SF1,
RP11-652G5.2, MNMIP1, CDC42BPB, ZMIZ2, GPS2P2, AKAP8L, VARS2, NISCH, MAPK8IP3, MEGF8, NPIPB5, FBRS, TNRC18P1, TSPOAP1, OGFR, RAPGEF1, MPRIP, SCAF1, TRANK1, OR12D3, CCDC57, CIT, RAI1, RP11-5A19.5, SLC22A8,
GPSM1, PKD1P6, SYMPK, BRSK2, TNRC18, U2AF2, CIZ1, ADGRB1, MINK1, AGRN, WNK2, MYO9B, HNRNPA1P27, SNX18P4, AC138969.4, SLC9A3, TAOK2, PPP6R1, GAK, PPP1R12C, SYCE1, HOXD4, CROCC, GPC1, TRIO,
CHD3, RABL6, TUBGCP6, KIFC2, SCRIB, ADAMTS10, SAFB2, EVI5L, PNPLA6, ZFHX3, SUPT6H, TBC1D10C, DOT1L, SUGP2, BOP1, MTUS2, ADCY6, ANO8, CLASRP, MFAP1P1, ARHGAP33, TAF15, RXRA, DVL1, DBN1,
ZC3H7B, SGSM2, TRIM3, CC2D1A, ABCC8, CICP14, GIGYF1, PITPNM2, SEC16A, MLLT1, IMPDH1P11, RP11-216M21.1, NOXA1, CORO6, SRSF5, MYO18A, DLGAP2, FAM153B, CFAP46, STRN4, SH2B1, KAT2A, ARFGAP1, HDAC10, VWA3A,
LMF2, AP000438.4, AP2A1, LRCH4, SUN1, PPFIA3, LRP3, AC026369.1, TNK2, BAG6, USP17L2, LMNTD2, ABCA7, EIF4G1, TMEM132A, SLC26A1, OBSL1, KDM4B, RP1-130L23.1, VWA5B2, OR13J1, LTBP3, EEF2, FAM90A20, APC2,
RGS11, SF3A2, ZNF512B, SDF4, TSC2, CEP170B, CUL9, RFNG, FUS, CELSR3, CHERP, ARVCF, SAFB, GGT7, PLXNA1, BTBD2, PRR36, OBSCN, KCNQ2, RYR1, SELENOO, RP13-36G14.3, GRIK5, RAP1GAP, LDB1,
BAHCC1, CACNG7, BRIX1P1, CACNA1I, SNX32, AP3D1, MAP7D1, KHSRP, CCDC136, MMP17, RTEL1-TNFRSF6B, VIPR1, CES4A, LRRK1, MCF2L, TSSK5P, PPFIA4, IGSF9B, NYAP1, ZFP41, FAM153A, JAG2, FAM50A, RIPOR1, CENPT,
MAN1B1, C15orf62, CNOT12, SRCAP, RTEL1, NEURL4, KMT2B, CEP164, KDM5C, CACNA1A, ZNF865, SRRM3, GSK3A, SHANK1, ADGRB2, ABHD17A, RUSF1, MICAL2, MICALL2, MAZ, USP17L24, USP17L25, USP17L26, STX1A, PKNOX2,
EPB41L2, ARHGEF11, EWSR1, NAV2, SYT7, PTPRS, CELSR2, MT-ND5, SLC25A29, NPEPL1, NPIPB3, CALCOCO1, PLCG1, SLC22A24, USF2, NUCB1, TRIM17, TBKBP1, BAIAP2L2, LYZL6, TRIM28, ARHGDIA, HERC2P2, LAMA5, RNPS1
